Organism: Mus musculus
Source: SMPDB, Enrichment Map gene sets
Note: members projected from human orthologs

Genes (8):
Gnaq, Gnb1, Gng2, Hrh1, Itpr1, Nfkb1, Plcb1, Prkcb

Pathway: Hydroxyzine H1-Antihistamine Action
Identifier: SMP0058936
